precommissural pretectal domain
Mus musculus, Enrichr library Allen Brain Atlas

Set type: genes expressed above or below the brain average in a brain structure
Resource: http://www.brain-map.org/

Up-regulated or higher (301):
Abcg8, Abhd13, Acbd7, Actl9, Adamdec1, Adamts19, Adarb1, Adgrf5, Adra2b, Agfg1, Agxt2, AKR1C4, Amotl1, Amtn, Angptl2, Ankrd34c, Arl5b, Arsj, Atxn7l2, Axin2, Bcl7a, Bok, Brpf1, Btbd16, C16ORF96,
C1ql2, Cachd1, Cacna1c, Cacna1g, Cacnb2, Carmil1, Cavin4, Ccbe1, Ccdc136, Ccdc85a, Cdc23, Cdh19, Cdkl1, Cel, Chdh, Chfr, Chml, Chrna4, Ciita, Clcnkb, Cldnd2, Clmn, Clvs2, Cnksr3, Cnot10,
Crlf1, Cry1, Csrp1, Ctnnd1, Cxcl5, CYP2C9, Cyp7b1, Dcakd, Ddx4, Ddx41, Dgki, Cit, Dhx35, Dipk1c, Dpf3, Dpy19l2, Drd3, Dsp, Ehd1, Emg1, Hlf, Epha1, Epha2, Epha7, Epha8,
Erbin, Ero1b, Ezh1, F2rl2, Fabp1, Fabp4, Fam110b, Fbxo24, Ffar3, Fnip2, Foxh1, Fyn, Fzd1, Fzd5, Gabra4, Gabrd, Galnt17, Gbp6, Rgs16, Gdpd4, Gjc1, Glra3, Gngt2, Gpr12, Gpr151,
Grid2ip, Grin2d, Gtsf1, Hes3, Hsf2bp, Htr4, Ift57, Ikzf4, Il10, Il1rap, Inpp5a, Insc, Ippk, Irag1, Irak1bp1, Irf6, Kcnc2, Kcnj9, Kif26b, Kmt5a, Kntc1, Laptm5, Lct, Lef1, LHFP,
Lhfpl2, Lrrtm1, Lrrtm4, Lrtm2, Ly6d, Lyg2, Map3k14, Gckr, Marchf11, Mcm4, Mcm6, Med12l, Mettl15, Mettl8, Mical2, Mindy3, Mmp10, Mtmr12, Myom1, Necap2, Nell1, Nfam1, Nfe2l3, Ngrn, Nphs1,
Npr2, Nsun7, Nt5dc3, Ntng1, Nudt13, Nup37, Nxt2, Odad2, Odf1, Olfm4, OR1I1, Or4q3, Or51d1, Or52b4, Or52i2, Otop3, Pabir2, Pakap, Pcdhgc3, Pcgf6, Pdp1, Pds5a, Phex, Phip, Pias2,
Pkib, Pkp2, Plcb4, Plekhg1, Plk5, Popdc2, Pou4f3, Ppie, Ppp2r5d, Prc1, Prdm5, Prkcd, Prkg2, Prox1, Prss57, Ptger3, Ptpn11, Ptpn3, Ptprj, Pygl, Ramp3, Ranbp6, Rasl10a, Rasl11a, Rbms3,
Rcc2, Reep2, Rev1, Rfx6, Rgs8, Rhobtb3, Rims3, Cck, Rln1, Rnase12, Rnf220, Rora, Rtp1, Rwdd3, Sack1g, Samd5, Scube2, Sec24d, Sema3f, Sema5b, Senp2, Septin10, Sh3d19, Shc1, Shisa9,
Shisal1, Shprh, Sipa1l3, Slc29a1, Slc44a2, Slc4a7, Slc66a2, Slc7a13, Slfnl1, Slitrk3, Slitrk6, Smarcd2, Smoc2, Snapc2, Snx15, Snx29, Sorbs1, Sp1, Spaca7, Spats1, Spock3, Spon1, Srek1, Stag3, Stx5a,
Stxbp6, Sult6b1, Supv3l1, Syt7, Syt9, Tab2, Tafa4, Tanc1, Tbc1d22a, Tcf7l1, Tcf7l2, Tcp11l2, Tdo2, Tdp1, Tex101, Tex13b, Thg1l, Tlcd4, Tmem239, Tmprss3, Tnc, Tnf, Tnfrsf25, Tnnt1, Trim11,
Trim65, Trit1, Trpc6, Tsks, Ttc19, Ttll6, Ttn, Tubd1, Vav3, Vgll2, Vps13c, Vwa3b, Wdr64, Wfikkn1, Wipi1, Ybey, Zbtb6, Zcchc7, Zdhhc22, Zfp423, Zfp804a, Zfpm2, Zmat4, ZNF566, ZNF726,
Zpld1

Down-regulated or lower (300):
Abhd2, Acads, Actn4, Adam11, Adam19, Adamtsl5, Adgrg3, ADH1C, Adh7, Prg3, AKR1C3, Aldh1a3, Aldh1l2, Alppl2, Anapc13, Ankrd28, Ankrd35, Anxa4, Anxa7, Aox1, Apoc2, Arhgap26, Armc8, Art3, Art4,
Atad2b, Atg12, Atg2a, Atp1b4, Rad54l, AW554918, B3gnt7, Bbox1, Bcorl1, Bcr, Bid, Birc2, Birc5, Bloc1s1, Boc, Bsdc1, Btk, C15ORF57, C19ORF60, C1galt1, C1ORF85, C9ORF131, Capza3, Cblc, Ccdc54,
Ccdc83, Ccn4, Cd72, Cd80, Cdc42bpb, Cdc42bpg, Cep68, Cfap68, Chek1, Chrm4, Chst4, Clcc1, Cldn9, Clybl, Cmtm4, Cnr1, Col6a1, Col7a1, Col9a1, Cox4i2, Cpa4, Creb1, Creb3l3, Crh, Cripto,
Crtap, Csk, Ctss, Cxcl16, Cyb5r1, Cyp24a1, Cyp2u1, Dbt, Ddah2, Dennd3, Dhh, Dhrs11, Dhx34, Dlx1, Dlx2, Dnajb4, Dnd1, Dpp3, Eda2r, Eif4ebp3, Elf3, Eloc, Ephx1, Erap1, Ess2,
Etnk2, Etv6, Fam76b, Fancg, Fbxo46, Fdft1, Fgf6, Fosl1, Fosl2, Foxd3, Frg1, Fxyd1, Gadd45b, Gba1, Gcnt1, Ghrh, Ghrl, Gjd4, Gpr45, Gprin2, Gspt2, Hacd1, Hax1, Hmox1, Hook3,
Hoxd8, Hpcal1, Hpgds, Hsd17b10, Hsd17b14, Hspa14, Ibsp, Ido1, Ift74, Igf1, Impg2, Ints8, Kcnip1, Kcnk13, KIAA1715, Kif23, Krt84, Krtcap2, Larp1, Lgals12, Lias, Lifr, Lmx1b, Lrit2, Lrrc58,
Lrrc63, Lrrc8a, Lsm3, Mafk, Mapk12, Mapre1, Mbnl3, Mcoln3, Mcrs1, Mdc1, Meis2, Mlc1, Mmp11, Mrps23, MS4A6A, Msh4, Msl1, Msln, Myo10, Nagk, Ndufaf1, Niban1, Nipbl, Tec, Nras,
Ntsr1, Nuak1, Nudt16, Nynrin, Odf2l, Onecut2, Osgin1, Padi1, Panx1, Pag1, Parm1, Pax4, Pcsk1, Pcsk9, Pctp, Pdia3, Pex11b, Pex5, Pfdn1, Pgd, Pigf, Pid1, Pigk, PIH1D3, Pla2g2c,
Plaat5, Plbd1, Plcb3, Plin2, Plpp7, Plscr4, Pnpla2, Pnrc2, Polh, Rbp7, Pou2af3, Prkci, Prlhr, Psma7, Ptch1, Ptk7, Rab22a, Rfc3, Rhbdf2, Riox2, Ropn1l, Rpap1, Rpp21, Rtl5, Rubcnl,
S100a10, Sdf2l1, Seh1l, Sema3a, Sfrp1, Slc16a4, Slc25a31, Slc26a8, Slc33a1, Slc35d1, Slc35f5, Slc5a1, Slc5a11, Slc68a1, Slc7a1, Slc7a5, Lat2, Smpdl3a, Snrnp27, Spaca4, Spryd4, Srbd1, Srsf11, Stk40, Stx17,
SULT1C3, Surf4, Susd3, Sync, Tada2a, TAS2R7, Tbl1x, Tbx3, Tcta, Terf1, Tex22, Tex261, Thumpd2, Tipin, Tlr8, Tlx2, Tmem117, Tmlhe, Tnpo1, Trarg1, Trhr, Trmt9b, Ttl, Tut1, Txn1,
Ubl5, Ufsp1, Uso1, Usp16, Utrn, Vangl2, Vpreb3, Washc1, Wdr81, Wfs1, Yap1, Zbtb24, Zc3h12c, Zcchc4, Zcwpw2, Zdhhc13, Zdhhc19, Zdhhc2, Zfp346, Zfp42, Zfp518a, Zfp618, Zmynd10, ZNF208, ZNF623
